Organism: Homo sapiens
Source: Harmonizome dataset HMDB Metabolites of Enzymes
Set type: metabolite
Association: protein-metabolite associations by manual literature curation
Measurement: association by literature curation

Genes (34):
APOA1, APOA4, APOA5, APOB, APOC3, APOE, CD36, CEL, CES1, CETP, CPT1A, CPT1B, CPT2, DGAT1, DGAT2, LIPA, LIPC, LIPE, LIPF, LIPG, LPL, MGLL, MOGAT1, MOGAT2, MOGAT3,
MTTP, P4HB, PLB1, PNLIP, PNLIPRP1, PNLIPRP2, PNPLA3, PNPLA4, SLC27A1

Gene list: TG(18:2(9Z,12Z)/24:0/18:2(9Z,12Z))
Link: http://www.hmdb.ca/metabolites/HMDB52486
